Gene set: abnormal interleukin-6 secretion
Species: Mus musculus (genes given as human orthologs)
Database: Harmonizome dataset MPO Gene-Phenotype Associations
Description: anomaly in the production or release of a cytokine that stimulates the growth and differentiation of B-cells and is also a growth factor for hybridomas and plasmacytomas, and is produced by many different cells including T-cells, monocytes and fibroblasts (Mammalian Phenotype Ontology, MP_0008704)
Link: http://www.informatics.jax.org/searches/Phat.cgi?id=MP:0008704
Set type: phenotype
Association: gene-phenotype associations from phenotyping studies of knockout mice
Measurement: association by various assays depending on phenotype

Genes (139):
- ACP1 (acid phosphatase 1)
- ADORA2B (adenosine A2b receptor)
- AIRE (autoimmune regulator)
- APOE (apolipoprotein E)
- ARRB2 (arrestin beta 2)
- ASH1L (ASH1 like histone lysine methyltransferase)
- ATG9A (autophagy related 9A)
- AZI2 (5-azacytidine induced 2)
- B3GNT2 (UDP-GlcNAc:betaGal beta-1,3-N-acetylglucosaminyltransferase 2)
- BAG4 (BAG cochaperone 4)
- CARD9 (caspase recruitment domain family member 9)
- CBLB (Cbl proto-oncogene B)
- CC2D1A (coiled-coil and C2 domain containing 1A)
- CCR2 (C-C motif chemokine receptor 2)
- CCR5 (C-C motif chemokine receptor 5)
- CD14 (CD14 molecule)
- CD200R1 (CD200 receptor 1)
- CD36 (CD36 molecule (CD36 blood group))
- CD44 (CD44 molecule (IN blood group))
- CLEC4D (C-type lectin domain family 4 member D)
- CLEC4E (C-type lectin domain family 4 member E)
- CLEC6A (C-type lectin domain containing 6A)
- CLIC4 (CLIC family member 4)
- CNPY3 (canopy FGF signaling regulator 3)
- CORO1A (coronin 1A)
- CXCL6 (C-X-C motif chemokine ligand 6)
- DHX58 (DExH-box helicase 58)
- DMD (dystrophin)
- DUSP1 (dual specificity phosphatase 1)
- DUSP4 (dual specificity phosphatase 4)
- F3 (coagulation factor III, tissue factor)
- FASTK (Fas activated serine/threonine kinase)
- FCER1G (Fc epsilon receptor Ig)
- FCMR (Fc mu receptor)
- FOS (Fos proto-oncogene, AP-1 transcription factor subunit)
- GADD45B (growth arrest and DNA damage inducible beta)
- GRN (granulin precursor)
- HSPA1B (heat shock protein family A (Hsp70) member 1B)
- HSPB1 (heat shock protein family B (small) member 1)
- IDO1 (indoleamine 2,3-dioxygenase 1)
- IDO2 (indoleamine 2,3-dioxygenase 2)
- IFIH1 (interferon induced with helicase C domain 1)
- IFIT2 (interferon induced protein with tetratricopeptide repeats 2)
- IFNAR1 (interferon alpha and beta receptor subunit 1)
- IFNGR1 (interferon gamma receptor 1)
- IKBKB (inhibitor of nuclear factor kappa B kinase subunit beta)
- IKBKG (inhibitor of nuclear factor kappa B kinase regulatory subunit gamma)
- IL12RB2 (interleukin 12 receptor subunit beta 2)
- IL17RA (interleukin 17 receptor A)
- IL17RB (interleukin 17 receptor B)
- IL1B (interleukin 1 beta)
- IL1R1 (interleukin 1 receptor type 1)
- IL1RAP (interleukin 1 receptor accessory protein)
- IL33 (interleukin 33)
- IL6 (interleukin 6)
- IL6ST (interleukin 6 cytokine family signal transducer)
- ING4 (inhibitor of growth family member 4)
- IRAK2 (interleukin 1 receptor associated kinase 2)
- IRAK3 (interleukin 1 receptor associated kinase 3)
- IRAK4 (interleukin 1 receptor associated kinase 4)
- IRF5 (interferon regulatory factor 5)
- LEP (leptin)
- LEPR (leptin receptor)
- LGALS3 (galectin 3)
- LGMN (legumain)
- LY96 (lymphocyte antigen 96)
- MAP3K8 (mitogen-activated protein kinase kinase kinase 8)
- MAP4K1 (mitogen-activated protein kinase kinase kinase kinase 1)
- MAVS (mitochondrial antiviral signaling protein)
- MBTPS1 (membrane bound transcription factor peptidase, site 1)
- MMP28 (matrix metallopeptidase 28)
- MOG (myelin oligodendrocyte glycoprotein)
- MYD88 (MYD88 innate immune signal transduction adaptor)
- NAMPT (nicotinamide phosphoribosyltransferase)
- NCKAP1L (NCK associated protein 1 like)
- NCOA3 (nuclear receptor coactivator 3)
- NFKB1 (nuclear factor kappa B subunit 1)
- NFKBIB (NFKB inhibitor beta)
- NFKBID (NFKB inhibitor delta)
- NFKBIZ (NFKB inhibitor zeta)
- NLRC5 (NLR family CARD domain containing 5)
- NLRX1 (NLR family member X1)
- NOD1 (nucleotide binding oligomerization domain containing 1)
- NOD2 (nucleotide binding oligomerization domain containing 2)
- P2RX7 (purinergic receptor P2X 7)
- PBK (PDZ binding kinase)
- PELI1 (pellino E3 ubiquitin protein ligase 1)
- PGLYRP1 (peptidoglycan recognition protein 1)
- PGLYRP2 (peptidoglycan recognition protein 2)
- PGLYRP3 (peptidoglycan recognition protein 3)
- PGLYRP4 (peptidoglycan recognition protein 4)
- PIK3CG (phosphatidylinositol-4,5-bisphosphate 3-kinase catalytic subunit gamma)
- PIM2 (Pim-2 proto-oncogene, serine/threonine kinase)
- PLA2G2D (phospholipase A2 group IID)
- POMC (proopiomelanocortin)
- PPARGC1A (PPARG coactivator 1 alpha)
- PRKCD (protein kinase C delta)
- RABGEF1 (RAB guanine nucleotide exchange factor 1)
- RHBDD3 (rhomboid domain containing 3)
- RIPK2 (receptor interacting serine/threonine kinase 2)
- SELENOK (selenoprotein K)
- SH2D3C (SH2 domain containing 3C)
- SIGIRR (single Ig and TIR domain containing)
- SIGLEC1 (sialic acid binding Ig like lectin 1)
- SLC15A4 (solute carrier family 15 member 4)
- SLPI (secretory leukocyte peptidase inhibitor)
- SMAD3 (SMAD family member 3)
- SQSTM1 (sequestosome 1)
- STIM1 (stromal interaction molecule 1)
- TANK (TRAF family member associated NFKB activator)
- TBK1 (TANK binding kinase 1)
- TICAM1 (TIR domain containing adaptor molecule 1)
- TICAM2 (TIR domain containing adaptor molecule 2)
- TIPE2 (TNF alpha induced protein 8 like 2)
- TIRAP (TIR domain containing adaptor protein)
- TLR1 (toll like receptor 1)
- TLR2 (toll like receptor 2)
- TLR4 (toll like receptor 4)
- TLR5 (toll like receptor 5)
- TLR6 (toll like receptor 6)
- TLR8 (toll like receptor 8)
- TNFAIP3 (TNF alpha induced protein 3)
- TNFRSF14 (TNF receptor superfamily member 14)
- TNFRSF1A (TNF receptor superfamily member 1A)
- TNFSF11 (TNF superfamily member 11)
- TNIP1 (TNFAIP3 interacting protein 1)
- TOLLIP (toll interacting protein)
- TRADD (TNFRSF1A associated via death domain)
- TRAF3IP2 (TRAF3 interacting protein 2)
- TRAF6 (TNF receptor associated factor 6)
- TRAFD1 (TRAF-type zinc finger domain containing 1)
- TRPV1 (transient receptor potential cation channel subfamily V member 1)
- TYROBP (transmembrane immune signaling adaptor TYROBP)
- UNC93B1 (unc-93B1 regulator of TLR signaling)
- USP18 (ubiquitin specific peptidase 18)
- USP25 (ubiquitin specific peptidase 25)
- VDR (vitamin D receptor)
- ZC3H12A (zinc finger CCCH-type containing 12A)
- ZC3H12D (zinc finger CCCH-type containing 12D)
